Organism: Homo sapiens
Source: Harmonizome dataset ChEA Transcription Factor Binding Site Profiles (part 1 of 2)
Set type: transcription factor binding site profile
Association: gene-transcription factor binding site profile associations from low-throughput or high-throughput transcription factor functional studies
Measurement: association by data aggregation

Genes (4981):
A2M, AAK1, AARS1, AATF, ABCA17P, ABCA3, ABCB10, ABCB6, ABCB9, ABCC1, ABCC10, ABCC4, ABCC5, ABCF2, ABCG1, ABHD12B, ABHD17A, ABHD2, ABHD3, ABHD5, ABHD6, ABI1, ABITRAM, ABL2, ABLIM2,
ABO, ABR, ABRA, ABRACL, ABRAXAS1, ABTB2, ABTB3, ACAA1, ACAD8, ACAD9, ACADM, ACADSB, ACAP2, ACAP3, ACAT2, ACBD4, ACBD6, ACCS, ACER2, ACKR3, ACOX3, ACP5, ACSBG1, ACSF3, ACSL3,
ACSL5, ACSM6, ACSS1, ACTB, ACTL6A, ACTL7B, ACTN1, ACTR1A, ACTR3, ACTR5, ACTR6, ACY1, ACY3, ADA2, ADAM15, ADAM30, ADAM8, ADAMTS10, ADAMTS12, ADAMTS16, ADAP1, ADARB1, ADARB2, ADAT2, ADAT3,
ADCK2, ADCK5, ADCY1, ADCY2, ADCY3, ADCY4, ADCY6, ADCY7, ADD1, ADGRD1, ADGRE1, ADGRE2, ADGRE5, ADGRF3, ADGRG1, ADGRG5, ADI1, ADIPOQ, ADIPOR2, ADK, ADM, ADNP, ADNP2, ADO, ADORA2B,
ADPRHL1, ADPRS, ADRB1, AEBP2, AFAP1, AFF1, AFF4, AFG3L1P, AFTPH, AGAP1, AGAP7P, AGBL5, AGFG1, AGFG2, AGL, AGO3, AGPAT3, AGPAT5, AGPS, AGR3, AGRN, AGRP, AGTR1, AGTRAP, AHCYL2,
AHR, AHRR, AHSA2P, AIFM2, AIRIM, AK3, AK7, AK8, AKAP1, AKAP13, AKAP7, AKAP8, AKAP8L, AKIRIN2, AKR1A1, AKR1B1, AKR7A2, AKT1S1, AKTIP, ALDH9A1, ALDOA, ALDOC, ALG3, ALG6, ALG8,
ALKAL1, ALKBH2, ALOX5, ALOX5AP, ALPK2, AMBRA1, AMD1, AMDHD2, AMH, AMHR2, AMIGO3, AMZ2, ANAPC13, ANAPC16, ANAPC2, ANAPC5, ANGPT1, ANK1, ANK2, ANKAR, ANKEF1, ANKFY1, ANKIB1, ANKLE2, ANKMY1,
ANKRD11, ANKRD12, ANKRD13A, ANKRD13B, ANKRD13D, ANKRD16, ANKRD19P, ANKRD23, ANKRD29, ANKRD45, ANKRD46, ANKRD50, ANKRD52, ANKRD54, ANKRD55, ANKS6, ANO10, ANO6, ANP32B, ANP32E, ANTKMT, ANXA3, ANXA4, ANXA5, ANXA6,
ANXA7, AOAH, AOPEP, AP1G1, AP2A2, AP2M1, AP2S1, AP3M2, AP4B1, AP4M1, AP5S1, APBA2, APBB1, APBB3, APEH, APH1A, API5, APLN, APLP2, APMAP, APOBEC2, APOBEC3B, APOBEC3C, APOBR, APOL2,
APOL4, APOLD1, APOOL, AQP2, AQP9, ARAF, ARAP1, ARF3, ARF5, ARF6, ARFGAP2, ARFIP1, ARFRP1, ARHGAP1, ARHGAP18, ARHGAP22, ARHGAP27, ARHGAP28, ARHGAP29, ARHGAP30, ARHGAP35, ARHGAP39, ARHGAP4, ARHGAP6, ARHGAP9,
ARHGDIA, ARHGEF1, ARHGEF10L, ARHGEF12, ARHGEF18, ARHGEF2, ARHGEF3, ARHGEF4, ARID1A, ARID1B, ARID2, ARID3A, ARID3B, ARID5A, ARL2BP, ARL4A, ARL4C, ARL5A, ARL6, ARL6IP6, ARL8B, ARMC2, ARMC5, ARMC7, ARMH1,
ARNT2, ARPC2, ARPC5, ARPC5L, ARPP19, ARRB1, ARRB2, ARRDC2, ARSA, ASAP1, ASB1, ASB10, ASB13, ASB6, ASCL2, ASF1A, ASGR1, ASGR2, ASIC2, ASNS, ASNSD1, ASPH, ASPRV1, ASS1, ASXL1,
ASXL2, ATAD2, ATAD2B, ATAD3A, ATF1, ATF2, ATF4, ATF7IP, ATF7IP2, ATG10, ATG101, ATG13, ATG16L2, ATG4C, ATG5, ATG7, ATG9B, ATL2, ATL3, ATM, ATN1, ATOH8, ATOX1, ATP10D, ATP12A,
ATP13A2, ATP1A1, ATP1A1-AS1, ATP1B1, ATP2A2, ATP2B2, ATP2B4, ATP5F1A, ATP5F1B, ATP5F1C, ATP5F1D, ATP5F1E, ATP5MC2, ATP5MK, ATP5PB, ATP5PD, ATP5PO, ATP6AP2, ATP6V0A1, ATP6V0A2, ATP6V0A4, ATP6V0B, ATP6V0C, ATP6V0D2, ATP9B,
ATRN, ATXN1, ATXN1L, ATXN2, ATXN2L, ATXN7, ATXN7L1, ATXN7L2, AUP1, AUTS2, AVL9, AVP, AVPI1, AVPR2, AZGP1, AZI2, AZIN1, AZIN2, B3GALNT2, B3GLCT, B3GNT2, B3GNT7, B4GALNT4, B4GALT1, B4GALT3,
B9D1, BAALC, BACH1, BACH2, BAD, BAGE, BAGE2, BAGE3, BAHCC1, BAIAP3, BANF2, BANK1, BANP, BATF, BAX, BBC3, BBS2, BCAM, BCAN, BCAR1, BCAS1, BCAT1, BCDIN3D, BCKDHA, BCKDHB,
BCKDK, BCL2L11, BCL3, BCL6, BCL7C, BCL9, BCL9L, BCLAF1, BCOR, BCR, BCS1L, BEGAIN, BET1L, BFSP1, BHLHA9, BHLHE40, BICD2, BICDL1, BICRA, BICRAL, BIN2, BIRC2, BIRC5, BIVM, BLCAP,
BLM, BLOC1S4, BLVRA, BLZF1, BMERB1, BMF, BMP1, BMP2K, BMP8B, BMPR2, BMS1, BMS1P4, BNIP2, BNIP3, BOD1, BOD1L1, BOK, BPI, BRAF, BRD9, BRI3BP, BRIX1, BRMS1L, BRPF1, BRPF3,
BRWD1, BSN, BST1, BTBD19, BTBD9, BTD, BTG2, BTG4, BTRC, BUB1B, BUB3, BUD13, BUD31, BZW1, BZW2, C10orf55, C10orf71, C10orf90, C11orf24, C11ORF48, C12orf43, C12orf57, C12orf76, C18orf32, C19orf12,
C19orf44, C19orf47, C1GALT1, C1orf105, C1orf116, C1orf159, C1orf162, C1orf220, C1orf53, C1QB, C1QTNF8, C1QTNF9, C1RL, C20orf144, C20orf202, C21orf91, C2CD2, C2CD4A, C2CD4B, C2CD5, C2orf42, C3, C3orf38, C5AR1, C5orf22,
C5orf58, C6orf62, C9, C9orf72, CA5A, CA7, CAAP1, CAB39, CABCOCO1, CABIN1, CABLES2, CACNA1C, CACNA1H, CACNA1I, CACNA2D3, CACNA2D4, CACNB2, CACUL1, CADM4, CALB2, CALCOCO1, CALHM1, CALHM2, CALHM3, CALM1,
CALM2, CALM3, CALML3, CALR3, CALU, CALY, CAMK1D, CAMK2A, CAMK2B, CAMK2D, CAMK2G, CAMKMT, CAMLG, CAMSAP2, CAND1, CANT1, CAP1, CAPG, CAPN1, CAPN10, CAPN11, CAPN14, CAPN7, CAPNS1, CAPRIN2,
CAPZA2, CARD10, CARD11, CARD19, CARINH, CARM1, CARMIL1, CARNMT1, CASC3, CASKIN2, CASP2, CASP3, CASP9, CAT, CATIP, CATSPER1, CATSPERD, CATSPERZ, CAVIN2, CBFA2T3, CBX2, CBX3, CBX4, CBX8, CBY3,
CC2D1B, CC2D2B, CCAR2, CCDC102A, CCDC112, CCDC12, CCDC121, CCDC122, CCDC124, CCDC134, CCDC142, CCDC148, CCDC15, CCDC157, CCDC163, CCDC169, CCDC170, CCDC171, CCDC186, CCDC191, CCDC28A, CCDC30, CCDC33, CCDC38, CCDC47,
CCDC50, CCDC54, CCDC57, CCDC59, CCDC63, CCDC88A, CCDC9, CCDC91, CCDC97, CCDC9B, CCIN, CCL17, CCL2, CCN2, CCN4, CCNC, CCND2, CCNI, CCNL1, CCNQ, CCNT1, CCNT2, CCP110, CCPG1, CCR6,
CCR8, CCT2, CCT3, CCT7, CD14, CD163L1, CD164, CD180, CD19, CD1A, CD1D, CD28, CD300A, CD300C, CD300LD-AS1, CD34, CD38, CD3D, CD3E, CD44, CD47, CD5, CD55, CD58, CD69,
CD7, CD72, CD81, CD82, CD86, CD9, CD96, CD99, CDC16, CDC25A, CDC26, CDC37, CDC37L1, CDC42, CDC42EP1, CDC42EP3, CDC42EP4, CDC42SE1, CDC6, CDCA5, CDCA7, CDCA8, CDCP1, CDCP2, CDH22,
CDH23, CDH7, CDHR1, CDIP1, CDK13, CDK19, CDK4, CDK5RAP3, CDKN1B, CDKN2AIP, CDKN2D, CDPF1, CDR2L, CDS2, CDT1, CDY1, CEACAM16, CEBPA, CEBPD, CEBPZ, CELA3A, CELF1, CELF2, CELF4, CELF5,
CELF6, CELSR1, CELSR3, CEMIP2, CENATAC, CENPF, CENPP, CENPQ, CENPT, CENPU, CEP131, CEP135, CEP170, CEP19, CEP192, CEP250, CEP295, CEP350, CEP43, CEP44, CEP57L1, CEP63, CEP68, CEP70, CEP83,
CEP85, CERS4, CERT1, CES2, CFAP100, CFAP20, CFAP221, CFAP298, CFAP418, CFAP43, CFAP61, CFD, CFL1, CFL2, CFLAR, CHCHD1, CHCHD2, CHCHD3, CHCHD4, CHCHD6, CHD2, CHD3, CHD4, CHD6, CHD7,
CHD8, CHD9, CHFR, CHGB, CHI3L2, CHIC2, CHIT1, CHKA, CHLSN, CHMP4B, CHMP7, CHN2, CHP1, CHPF, CHPF2, CHRAC1, CHRD, CHRM3, CHRNA1, CHRNE, CHST1, CHST11, CHST12, CHST13, CHST5,
CHST6, CHST8, CHTF8, CIAO1, CIAO2B, CIAPIN1, CIC, CIDEB, CILK1, CIMAP1D, CIMIP1, CIPC, CISH, CITED2, CITED4, CIZ1, CKAP2, CKAP5, CKB, CKS2, CLASP1, CLASP2, CLBA1, CLCC1, CLCN3,
CLCN4, CLCN6, CLDN12, CLDN14, CLDN22, CLDN23, CLDN9, CLDND1, CLDND2, CLEC16A, CLEC18B, CLEC3B, CLIC4, CLINT1, CLK3, CLMB, CLMN, CLN5, CLPB, CLPTM1L, CLSTN3, CLTB, CLTC, CLU, CLUHP3,
CLVS1, CLYBL, CMAHP, CMBL, CMIP, CMKLR1, CMPK1, CMTR1, CMTR2, CNDP2, CNEP1R1, CNIH1, CNNM2, CNNM3, CNOT11, CNOT2, CNOT4, CNOT8, CNPY3, CNR2, CNTLN, CNTNAP2, COA5, COA6, COA8,
COBL, COG2, COG7, COL18A1, COL22A1, COL23A1, COL24A1, COL25A1, COL4A2, COL5A1, COL6A1, COL6A2, COL6A3, COL6A4P1, COL6A4P2, COL9A2, COLEC12, COMMD1, COMMD10, COMMD9, COPB1, COPE, COPG1, COPS4, COPS7A,
COPS8, COQ10A, COQ2, COQ7, COQ8A, CORO1C, CORO6, COTL1, COX18, COX20, COX5A, COX6C, CPAMD8, CPAP, CPB1, CPEB2, CPEB4, CPED1, CPLX1, CPLX2, CPN2, CPNE2, CPNE4, CPNE7, CPQ,
CPSF7, CPT1A, CPXM2, CPZ, CRADD, CRB2, CREBZF, CREM, CRHBP, CRIP2, CRIPT, CRK, CRMP1, CRNKL1, CROCC, CROCCP3, CRTAC1, CRY1, CRY2, CRYAA, CRYBG3, CRYGD, CRYGS, CRYL1, CS,
CSAD, CSDE1, CSE1L, CSF2, CSF2RB, CSGALNACT1, CSK, CSNK1D, CSPG4, CSPG5, CSPP1, CSRNP1, CSRP1, CST3, CST4, CSTF2T, CTBP1, CTBP1-DT, CTBP2, CTDP1, CTH, CTIF, CTNNA1, CTNNB1, CTNNBIP1,
CTNNBL1, CTNND1, CTNND2, CTR9, CTSA, CTSD, CTSE, CTSL, CTSL3P, CTTN, CTU1, CTU2, CTXN1, CUBN, CUEDC1, CUL4A, CUTA, CX3CR1, CXCL12, CXXC1, CXXC5, CYB561D2, CYB5B, CYLD, CYP1B1,
CYP20A1, CYP24A1, CYP2A6, CYP2F1, CYP2W1, CYP46A1, CYP4F30P, CYP4V2, CYP51A1, CYRIB, CYSTM1, CYTH2, CYTH3, CYTH4, CYTL1, DAB2IP, DACT3, DAD1, DAG1, DAGLA, DAND5, DAP, DAPK1, DAPK2, DAPK3,
DARS1, DBF4, DBI, DBNDD1, DBNL, DBP, DCAF1, DCAF17, DCAF5, DCAF6, DCBLD1, DCLK1, DCLRE1A, DCLRE1B, DCLRE1C, DCP1A, DCP1B, DCPH1, DCST1, DCXR, DDA1, DDAH1, DDB1, DDHD1, DDHD2,
DDI2, DDIT4, DDX11, DDX12P, DDX19A, DDX23, DDX24, DDX28, DDX3X, DDX42, DDX47, DDX49, DDX5, DDX50, DDX59, DDX6, DEAF1, DEDD2, DEF6, DEFB115, DEGS2, DENND10, DENND1B, DENND2A, DENND2B,
DENND2D, DENND3, DENND4B, DENND6A, DENND6B, DEPTOR, DERL1, DERL2, DERL3, DESI1, DESI2, DFFA, DFFB, DGKA, DGKG, DGKZ, DGUOK, DHH, DHRS13, DHRS3, DHRS4, DHRS4-AS1, DHTKD1, DHX34, DHX36,
DHX37, DHX57, DHX8, DIAPH1, DIP2C, DIRC3, DIS3L, DIS3L2, DISC1, DLAT, DLC1, DLEC1, DLEU2, DLG4, DLGAP1, DLGAP2, DLGAP4, DLK1, DLST, DLX2, DMAP1, DMRT1, DMTF1, DMTN, DMWD,
DMXL1, DNAAF2, DNAAF9, DNAH10, DNAH17, DNAH2, DNAI7, DNAJA3, DNAJB1, DNAJB12, DNAJB6, DNAJB8, DNAJC2, DNAJC28, DNAJC5, DNAJC5B, DNAJC7, DNASE1L3, DNHD1, DNM2, DNM3, DNMBP, DNMT1, DNMT3A, DOCK10,
DOCK4, DOCK5, DOCK6, DOHH, DOK1, DOK2, DPEP2, DPF1, DPM2, DPP8, DPY19L3, DPY19L4, DPYSL2, DR1, DRAXIN, DRC10, DRC2, DRC4, DRC8, DRD4, DROSHA, DSC1, DSCAML1, DSCC1, DSTYK,
DTD1, DTD2, DTHD1, DTNB, DTWD2, DTX2P1-UPK3BP1-PMS2P11, DUS1L, DUS2, DUS3L, DUSP1, DUSP10, DUSP14, DUSP19, DUSP22, DUSP23, DUSP28, DUSP4, DUSP5, DUSP6, DUSP9, DUT, DYM, DYNC1H1, DYNC1I2, DYNC1LI2,
DYNC2H1, DYNC2LI1, DYNLL1, DYNLRB2, DYNLT2, DYNLT2B, DYNLT4, DYRK1A, DYRK2, DYSF, E2F2, E2F4, E4F1, EARS2, EBAG9, ECE1, ECI1, ECI2, ECSCR, EDC4, EDEM1, EDEM3, EEA1, EED, EEF1A1,
EEF1AKMT1, EEF1AKMT2, EEF1B2, EEF2KMT, EEFSEC, EEIG2, EEPD1, EFCAB11, EFCAB13, EFHC1, EFNA1, EFNA3, EFNB2, EFNB3, EFR3A, EGFL7, EGFR, EGLN1, EGLN2, EGR1, EGR3, EHBP1, EHBP1L1, EHD1, EHD2,
EHD3, EI24, EID2, EIF1, EIF1B, EIF2AK1, EIF2AK4, EIF2B2, EIF2B4, EIF2B5, EIF3A, EIF3B, EIF3J, EIF4A1, EIF4E, EIF4E2, EIF4EBP1, EIF4ENIF1, EIF6, ELAVL3, ELF1, ELF2, ELF4, ELK3, ELL,
ELL2, ELL3, ELMO1, ELOB, ELOVL1, ELOVL5, ELOVL6, ELP1, ELP2, ELP6, EMC8, EME2, EMID1, EML1, EML2, EML6, EMP3, ENKUR, ENO1, ENOSF1, ENOX1, ENPP6, ENTPD5, ENTR1, ENTREP3,
ENY2, EP300, EPB41L4A-AS1, EPB41L5, EPC1, EPC2, EPCAM, EPDR1, EPHA1, EPHA2, EPHA4, EPHA8, EPHB2, EPHB4, EPM2A, EPN2, EPOP, EPOR, EPRS1, EPS15, EPS15L1, EPS8L2, ERBIN, ERC1, ERCC1,
ERCC5, ERCC6L2, ERCC6L2-AS1, ERF, ERG, ERGIC1, ERH, ERI1, ERICH5, ERLIN1, ERLIN2, ERMARD, ERO1A, ERP44, ERRFI1, ESCO1, ESPNP, ESR1, ESR2, ESRP2, ESYT1, ESYT2, ETF1, ETFRF1, ETNK1,
ETS2, ETV3, ETV5, ETV6, EVI5, EVI5L, EVL, EWSR1, EXD2, EXD3, EXOC2, EXOC3L4, EXOC6B, EXOC7, EXOSC5, EXOSC7, EXOSC9, EYA3, EZH2, F11R, F2R, FABP5P3, FABP6, FADD, FADS1,
FAF2, FAH, FAIM2, FAM107B, FAM117A, FAM120B, FAM124A, FAM131C, FAM135A, FAM13B, FAM13C, FAM149A, FAM156B, FAM161A, FAM162A, FAM168A, FAM168B, FAM174C, FAM184A, FAM187B, FAM193A, FAM199X, FAM204A, FAM20B, FAM20C,
FAM216A, FAM219A, FAM222A, FAM3C, FAM53A, FAM53B, FAM53C, FAM78A, FAM81A, FAM81B, FAM89B, FAM8A1, FAM9C, FAN1, FANCC, FANCI, FANCM, FAR1, FAR2, FARS2, FASLG, FASTKD1, FASTKD4, FAT2, FAU,
FBH1, FBRSL1, FBXL14, FBXL15, FBXL17, FBXL19-AS1, FBXL22, FBXL5, FBXL9P, FBXO11, FBXO15, FBXO16, FBXO17, FBXO2, FBXO24, FBXO31, FBXO32, FBXO33, FBXO34, FBXO38, FBXO4, FBXO45, FBXO8, FBXW11, FBXW5,
FBXW8, FCER1G, FCGRT, FCHSD2, FCN1, FCN3, FCRL4, FCRL6, FECH, FEM1A, FER, FER1L6, FERRY3, FEV, FEZ1, FFAR2, FGD2, FGD4, FGD5, FGF5, FGF8, FGFBP3, FGGY, FGR, FHIT,
FHL2, FHOD1, FIBCD1, FIBP, FIS1, FKBP1A, FKBP1B, FKBP5, FLCN, FLJ13224, FLJ36777, FLJ37201, FLJ45079, FLNB, FLOT2, FLT1, FLYWCH1, FLYWCH2, FMC1, FNBP1, FNDC3A, FNDC3B, FNIP2, FNTA, FOCAD,
FOS, FOSB, FOSL1, FOSL2, FOXD3, FOXI1, FOXJ1, FOXJ3, FOXK1, FOXK2, FOXL2, FOXM1, FOXN2, FOXN3, FOXO3, FOXO4, FOXS1, FPR3, FREM1, FRMD3, FRMD4A, FRMD8, FRMPD2, FRY, FSCN1,
FSD1L, FSTL3, FSTL4, FTH1, FTL, FTO, FTSJ3, FUS, FUT2BP, FUT4, FUT8, FXN, FXR1, FXYD2, FXYD5, FYB1, FYCO1, FYN, FYTTD1, FZD1, FZD5, FZD7, FZD8, G3BP1, GAB3,
GABARAPL1, GABBR2, GABPB1, GABPB1-IT1, GABRG1, GAD1, GADD45A, GADD45G, GADL1, GALC, GALM, GALNT1, GALNT14, GALNT15, GALNT18, GALNT2, GALNT9, GALR1, GAN, GAPDH, GAR1, GARIN3, GARS1, GAS2L1, GAS5,
GAS7, GASK1A, GATAD1, GATC, GATD3, GBA2, GBF1, GBX1, GCA, GCFC2, GCLC, GCLM, GCNT1, GCNT2, GCOM1, GCSAML, GDF15, GDI2, GDPD3, GEMIN4, GEMIN5, GEMIN7, GET4, GFER, GFI1B,
GGA1, GGH, GGNBP2, GGPS1, GGT1, GGT3P, GGTA1P, GHITM, GHR, GHSR, GIGYF2, GINS3, GIPR, GIT1, GJA4, GJB2, GJD3, GLB1L, GLCCI1, GLDC, GLG1, GLI1, GLIPR2, GLIS1, GLOD4,
GLRX, GLRX3, GLS, GLT8D1, GLTPD2, GLUD1, GLUL, GM2A, GMCL1, GMDS, GMFG, GMNN, GMPR, GMPR2, GNA11, GNA12, GNA15, GNAI1, GNAI2, GNAL, GNAQ, GNAS, GNAS-AS1, GNB1, GNB2,
GNB5, GNG4, GNG7, GNG8, GNL3, GNLY, GNPDA1, GNPNAT1, GNPTG, GNRH2, GNRHR2, GOLGA2, GOLGA3, GOLGA5, GOLGA7, GOLGA7B, GOLGA8B, GOLGB1, GOLIM4, GOLM1, GOPC, GORASP2, GP1BA, GP6, GPA33,
GPALPP1, GPAT3, GPAT4, GPATCH2L, GPBP1, GPC6, GPD2, GPHN, GPIHBP1, GPKOW, GPN1, GPN3, GPR12, GPR132, GPR135, GPR137B, GPR143, GPR148, GPR15LG, GPR19, GPR20, GPR21, GPR26, GPR35, GPR65,
GPR68, GPR78, GPRIN2, GPT2, GRAMD1B, GRAMD4, GRB10, GRB2, GRB7, GREM2, GRHL1, GRHL2, GRHL3, GRHPR, GRID1, GRIK4, GRIN1, GRIN2A, GRIN2D, GRIN3A, GRIP1, GRK2, GRK4, GRK5, GRM4,
GRM8, GRPEL1, GRPEL2, GRTP1, GSDMA, GSE1, GSG1L, GSK3A, GSN, GSPT1, GSPT2, GSR, GSTCD, GSTK1, GTF2A1, GTF2A2, GTF2B, GTF2F1, GTF2H1, GTF2I, GTF3C5, GTPBP3, GTPBP8, GTSF1L, GUCY1B1,
GUCY2EP, GUK1, GXYLT1, GYG1, GYPC, GYPE, GZF1, H1-1, H1-10, H1-3, H1-4, H2AC11, H2AC12, H2AC21, H2AC25, H2AX, H2AZ2, H2BC10, H2BC11, H2BC12, H2BC26, H2BC5, H2BC6, H3-3A, H3-4,
H3-5, H3C1, H3C2, H4C1, H4C13, H4C2, H4C4, H4C5, H4C9, HAO1, HAPSTR1, HARBI1, HARS1, HARS2, HAUS3, HBEGF, HBP1, HBS1L, HCFC1, HCFC1R1, HCFC2, HCK, HCN2, HCST, HDAC2,
HDAC4, HDAC5, HDDC2, HDGF, HDHD5, HEATR4, HEATR5A, HEBP1, HECA, HECTD1, HECTD3, HECW2, HELLS, HELQ, HELZ2, HEMK1, HEMK2, HENMT1, HERC1, HERC4, HERC5, HERPUD2, HES1, HES5, HEXA,
HEXA-AS1, HEXB, HEXD, HEXIM1, HEXIM2, HEY1, HIC1, HID1, HIF1AN, HILPDA, HIP1, HIPK2, HIRA, HIRIP3, HIVEP1, HIVEP2, HIVEP3, HJV, HMG20A, HMGA1, HMGB1, HMGN1, HMGN2P46, HMGXB3, HNF4A,
HNRNPA0, HNRNPA3, HNRNPA3P1, HNRNPD, HNRNPH1, HNRNPL, HNRNPLL, HNRNPUL1, HNRNPUL2, HOOK2, HOXB1, HPCAL1, HPD, HPDL, HPS3, HPS4, HPS5, HPSE2, HPVC1, HPYR1, HRAS, HRH2, HS1BP3, HS3ST3B1, HS6ST1,
HSD11B1, HSD11B1L, HSD17B12, HSF2BP, HSF5, HSP90AB1, HSP90B1, HSPA13, HSPA4L, HSPA5, HSPA8, HSPA9, HSPB1, HSPBP1, HSPG2, HSPH1, HTR1D, HTR7P1, HTRA2, HTRA3, HTT, HYAL3, HYCC1, HYLS1, IBA57,
ICA1, ICAM1, ICAM2, ICE2, ICOSLG, ID2, ID3, IDE, IDH3B, IDI1, IER2, IER5, IFFO2, IFI16, IFI27L1, IFI6, IFIT5, IFITM3, IFNGR1, IFRD1, IFRD2, IFT22, IFT56, IFT57, IFT70A,
IFT70B, IFT81, IGDCC4, IGF1R, IGF2BP3, IGFBP4, IGFBP7, IGLL1, IK, IKBKB, IKZF1, IL10, IL10RA, IL12A, IL12RB1, IL17D, IL17RA, IL21R, IL22RA2, IL3, IL4R, IL6R, IL6ST, IL7, IL9R,
ILKAP, IMMT, IMP3, IMP4, IMPA2, IMPDH1, IMPDH2, INA, INAFM1, ING1, ING3, ING4, INHA, INHBC, INKA1, INO80D, INO80E, INPP4B, INPP5A, INPP5B, INPP5F, INSC, INSIG1, INSIG2, INSM2,
INSR, INTS1, INTS10, INTS12, INTS14, INTS4, INTS7, INTS9, INVS, IPCEF1, IPO4, IPO7, IPO9, IPPK, IQGAP2, IQGAP3, IQSEC1, IQSEC2, IRAG1, IRAK1, IRF1, IRF2, IRF2BP2, IRS1, IRS2,
IRX4, ISOC2, ISYNA1, ITFG2, ITGA1, ITGA4, ITGA5, ITGAL, ITGB2, ITK, ITPK1, ITPKA, ITPR3, ITPRIP, IVD, IVNS1ABP, JADE1, JADE2, JAG1, JAG2, JAGN1, JAK1, JAKMIP2, JARID2, JAZF1,
JCAD, JDP2, JMJD1C, JPH3, JUNB, JUND, KANK4, KANSL1, KANSL1L, KANSL2, KAT2B, KAT5, KAT6B, KAT7, KATNIP, KBTBD4, KBTBD6, KBTBD7, KCNA2, KCNA3, KCNAB1, KCNAB2, KCNC3, KCNE2, KCNF1,
KCNH1, KCNH2, KCNIP1, KCNIP2, KCNJ12, KCNJ15, KCNMA1, KCNN1, KCNN3, KCNQ1, KCNQ1OT1, KCNQ2, KCNQ3, KCNQ4, KCNS1, KCP, KCTD10, KCTD15, KCTD16, KCTD20, KCTD21, KCTD6, KCTD7, KDM1A, KDM3B,
KDM4B, KDM4C, KDM5C, KDM6B, KDM8, KEAP1, KHDC4, KHDRBS1, KHK, KIAA0040, KIAA0232, KIAA0319L, KIAA0753, KIAA0825, KIAA1217, KIAA1549, KIAA1586, KIAA1958, KIAA2013, KIF11, KIF13B, KIF18A, KIF1B, KIF21B, KIF5A,
KIF6, KIF7, KIF9, KIFAP3, KIFBP, KISS1, KLC1, KLF10, KLF11, KLF12, KLF13, KLF15, KLF16, KLF17, KLF6, KLF9, KLHDC1, KLHDC10, KLHDC4, KLHL12, KLHL2, KLHL3, KLHL31, KLLN, KLRD1,
KLRF1, KMT2C, KMT2E, KMT5B, KMT5C, KNL1, KNSTRN, KPNA3, KPNA4, KPNB1, KRABD3, KRAS, KREMEN1, KRIT1, KRT14, KRT16, KRT17, KRTCAP2, KRTDAP, KSR1, KYAT3, L2HGDH, L3HYPDH, L3MBTL2, LACC1,
LACTB, LACTB2, LAMB2, LAMC1, LAMC3, LAMP1, LAMTOR1, LAMTOR2, LAMTOR5, LANCL2, LAP3, LAPTM5, LARP1, LARP1B, LARP4, LARS1, LASP1, LAT, LAT2, LATS1, LATS2, LBH, LBP, LBR, LBX1,
LCE6A, LCN12, LCN15, LCOR, LCP1, LDB1, LDHB, LDLRAD2, LDLRAD3, LDLRAD4, LDLRAP1, LEF1, LEKR1, LEMD2, LEPR, LEPROT, LEPROTL1, LETM1, LFNG, LGALS1, LGALS12, LGALS2, LGALS3, LGALSL, LGI2,
LGMN, LGR4, LGR6, LHFPL4, LHX2, LIAT1, LIF, LIG1, LILRB3, LIMD1, LIMD2, LIN28A, LIN54, LIN9, LINC00028, LINC00092, LINC00207, LINC00242, LINC00313, LINC00339, LINC00467, LINC00471, LINC00523, LINC00526, LINC00589,
LINC01465, LINC01554, LINC01588, LINC01599, LINC01600, LINC01816, LINC02249, LINC02694, LINC02860, LINC02870, LINC02897, LINC02902, LINC02908, LINC02913, LINC03040, LINGO3, LIPM, LIPN, LIX1L, LMBRD2, LMF1, LMNA, LMNTD2, LMO1, LMO2,
LMOD1, LMX1A, LNX1, LNX2, LOC100130691, LOC100130987, LOC100131691, LOC100190940, LOC115110, LOC143666, LOC145783, LOC148696, LOC153684, LOC283332, LOC284661, LOC285847, LOC286238, LOC340357, LOC344967, LOC374443, LOC391322, LOC441666, LOC493754, LOC494141, LOC642852,
LOC728323, LOC728613, LOC728743, LOC730668, LOC93432, LOC93622, LONP1, LONRF1, LOXHD1, LOXL1, LOXL3, LPA, LPAR1, LPAR5, LPIN2, LRCH4, LRFN1, LRFN3, LRP1, LRP12, LRP3, LRP5, LRP5L, LRPAP1, LRPPRC,
LRR1, LRRC14, LRRC25, LRRC27, LRRC31, LRRC32, LRRC49, LRRC71, LRRC75A, LRRC8B, LRRC8C, LRRC8D, LRRFIP2, LRTOMT, LSG1, LSM10, LSM14B, LSM4, LTA4H, LTB4R2, LTBP3, LTBP4, LTC4S, LTF, LTK,
LTN1, LTV1, LUC7L, LUC7L2, LUZP1, LY6E, LY6E-DT, LY6H, LY6S-AS1, LYL1, LYN, LYNX1, LYPLA1, LYPLAL1, LYRM1, LYSMD3, LYSMD4, LYZL2, LZTR1, LZTS2, MACIR, MACO1, MACROD2, MACROH2A1, MAD1L1,
MAD2L1BP, MADCAM1, MADD, MAF, MAF1, MAFK, MAG, MAGEA8, MAGEA9, MAGEF1, MAGEL2, MAGIX, MAGOH, MAL, MALAT1, MAML3, MAN1C1, MAN2B1, MAN2B2, MANBAL, MANF, MANSC1, MAP1LC3B, MAP1LC3B2, MAP2K1,
MAP2K2, MAP2K3, MAP2K7, MAP3K2, MAP3K20, MAP3K4, MAP3K8, MAP4, MAP7D1, MAP9, MAPK1, MAPK1IP1L, MAPK6, MAPK7, MAPK8IP3, MAPKAPK2, MAPKAPK3, MAPKAPK5-AS1, MAPKBP1, MAPRE2, MARCHF1, MARCHF10, MARCHF3, MARCHF6, MARCHF7,
MARCHF8, MARCKSL1, MAST1, MAT2A, MATK, MATN1, MAX, MAZ, MBD2, MBD3L1, MBLAC2, MBNL2, MBOAT2, MBOAT7, MBP, MC1R, MCF2L, MCFD2, MCM7, MCM8, MCOLN1, MCTP2, MCUR1, MDGA1, MDGA2,
MDH1, MDH2, MDM2, MDN1, MDP1, ME1, ME3, MECOM, MECP2, MED10, MED11, MED12L, MED13L, MED21, MED23, MED25, MED7, MED9, MEDAG, MEF2A, MEF2D, MEGF10, MEIS1, MEIS3, MEMO1,
MEN1, MEOX1, MESP1, MESP2, METTL15, METTL17, METTL25, METTL26, METTL5, METTL8, METTL9, MEX3A, MEX3B, MEX3C, MFF, MFN1, MFNG, MFSD12, MFSD2B, MGA, MGARP, MGAT1, MGAT2, MGAT3, MGAT5,
MGRN1, MGST3, MIA2, MIA3, MIB2, MICAL1, MICAL2, MICOS13, MICU2, MIDEAS, MIDN, MIER1, MIF, MIF4GD, MIMS1, MINDY2, MINK1, MIR101-1, MIR125B1, MIR129-2, MIR133A2, MIR142, MIR146A, MIR147B, MIR150,
MIR153-2, MIR17HG, MIR181A1, MIR181C, MIR182, MIR187, MIR1915HG, MIR193A, MIR200B, MIR202, MIR210, MIR23A, MIR26B, MIR326, MIR339, MIR3667HG, MIR497, MIR548D1, MIR564, MIR590, MIR596, MIR609, MIR612, MIR623, MIR632

Gene set: RUNX1-21571218-MEGAKARYOCYTES-HUMAN
Study: PMID:21571218
